Organism: Homo sapiens
Source: LncTarD

Positively regulated targets (1):
- API5 (apoptosis inhibitor 5): Atherosclerosis, cancer progression(-);apoptosis process(-); PMID 30888631

Regulator (lncRNA or gene): CERNA1 (competing endogenous lncRNA 1 for miR-4707-5p and miR-4767)
